Organism: Caenorhabditis elegans
Source: GTRD 18.06
Method: at least one ChIP-seq meta-cluster of the factor in the promoter, -1000 to +100 bp from the transcription start site

Bound genes (19):
- C51F7.3 (ncRNA)
- C51F7.4 (ncRNA)
- D1046.11 (ncRNA)
- D1046.6 (ncRNA)
- D1046.t1 (tRNA)
- F36H1.17 (ncRNA)
- idhg-1 (Isocitrate dehydrogenase)
- K12H4.5 (uncharacterized protein)
- mir-51 (ncRNA)
- mlcd-1 (Malonyl-CoA decarboxylase, mitochondrial)
- mrps-28 (Mitochondrial Ribosomal Protein, Small)
- rpl-3 (Large ribosomal subunit protein uL3)
- spcs-3 (Signal peptidase complex subunit 3)
- sre-23 (Serpentine Receptor, class E (Epsilon))
- T02E1.9 (ncRNA)
- T03F7.14 (ncRNA)
- T03F7.8 (ncRNA)
- Y43F8C.22 (ncRNA)
- ZK265.10 (ncRNA)

Factor: mls-2 (Homeobox protein mls-2)
